Unverricht-Lundborg syndrome
Homo sapiens, Alliance of Genome Resources disease annotations

A progressive myoclonus epilepsy characterized by onset between 6 and 13 years of age of action- and stimulus-sensitive myoclonus, tonic-clonic seizures with ataxia, and a mild cognitive decline.

Identifier: DOID:3535
Synonyms: Baltic myoclonic epilepsies; Baltic myoclonic epilepsy; Baltic myoclonus; Baltic myoclonus epilepsies; Baltic myoclonus epilepsy; Epilepsy, Progressive Myoclonic 1
Parent terms: is a progressive myoclonus epilepsy; is a Nervous System Heredodegenerative Disorders
Child terms with annotated genes: progressive myoclonus epilepsy 1B (1); progressive myoclonus epilepsy 1A (1)
Evidence codes: IAGP association of genotype and phenotype; IEA electronic annotation

Associated genes (1):
- CSTB (cystatin B): implicated via orthology, IEA based on Cstb (Mmu) | implicated, IAGP

Further genes annotated to more specific terms (1):
- PRICKLE1 (prickle planar cell polarity protein 1)
